Organism: Homo sapiens
Source: ChEA3 tissue library, other lower GI
Content: genes co-expressed with the factor in samples of this tissue

Co-expressed genes (300):
DEFB1, APOL1, DEPP1, SCGB2A2, C2CD4B, SLC16A3, C19orf33, SLC30A2, MT1G, CLCF1, S100A1, ISG20, HOXB5, DUSP23, PIK3IP1, SLPI, MT1M, OPRD1, PLEKHM1, CRIP1, RORC, MT1F, KRT7, S100P, LIMS4,
MAGIX, PLAAT3, MT1E, PEDS1, SCGB2A1, ORMDL2, CDA, FXYD3, AL928654.7, C11orf52, GAST, SLC34A2, RNF223, C5orf46, CLDN4, MT1H, GPX1, MT1X, CLDN3, SLC6A12, MUC1, EFNA1, NOS3, STC1, NUPR1,
C15orf62, BACE2, PDZK1IP1, ICOSLG, ICA1, UCP2, APOL2, MT2A, INHBB, KRT8P48, B4GALNT3, ATG9B, IRX3, AP2A2, C4BPA, ATP13A2, TWF2, SELENOS, ZMYND8, BTG4, ZNF787, FAM177A1, BHLHA15, TSGA13, CHCHD3P3,
DYTN, HERC2P7, SURF1, BCAP31P1, FSCN1P1, PROSER2, LPAR2, VAMP8, RP11-51L5.7, CYB5B, TMEM134, LAMTOR3P2, BTBD6P1, RCE1, SNX29, RP11-428G5.7, RP3-437C15.1, GPAA1P2, MAP7, SAMD10, RINL, AP1M2, GGTLC3, BSPRY, DBNDD1,
PLAAT4, GRB7, PLA2G2C, PNPT1, CH17-296N19.1, RP11-435F17.3, TSPAN15, SFN, HRH1, INPP5K, GPRC5C, CSTB, STK32C, LRRC8E, CXCL14, RGS6, ANKRD37, EEF1B2P7, DEFB4B, ZNF534, AC019109.1, SLC60A1, KRT19, EDN1, CHRNA10,
LARGE2, TM4SF19-DYNLT2B, GALE, TMPRSS4, PFKP, CMTM7, TMC4, BUD13P1, KRT18P51, TNFSF10, HNF1B, GIPC1, RNF5P1, TMEM140, S100A11, MGST2, SLCO4A1, ADGRF1, DIPK1B, ABCB9, ARG2, CTC-479C5.12, RP11-571M6.15, GBP2, ATP6V0E1,
JHY, MTND2P21, SEC11C, DNAJC15, CASZ1, GPAT4, HABP2, SH2D3A, CAPS, DIPK1C, SYTL3, GPT2, SRD5A3, GCAT, BNIP3, TALDO1, NMT1, LTBR, TMEM92, LARP1B, IGHMBP2, SCGB1D4, MRNIP, HEBP2, TSPAN1,
ACTMAP, MKRN9P, B3GALT4, TSTD1, KLK11, DESI1, MOBP, TOB2, CYB561, RHEX, JPT1, CARHSP1, RP11-409C19.2, NNMT, MT1L, ABCG1, CRIP2, TMEM265, CD9, SERINC2, RP5-1047A19.6, RP11-193H5.8, STXBP2, CAPG, NOXA1,
BCR, RP11-347C12.1, DDRGK1, MAPK8IP1, HOXB6, RNASET2, DYNC1I2, BASP1P1, PRR34, MIF, ARHGEF35, ATP5ME, SLC2A9, ZNF541, TNFAIP2, CACFD1, PLPP2, ZDHHC12, ID1, GPAA1P1, METTL25B, C6orf141, PLXNA3, RPS23P6, ROPN1,
RPSAP6, POU5F1, TRBV4-1, LIMK2, PALM3, MRPS2, DHRS3, TTC9, ANKRD18A, TMPRSS13, RP11-496D1.2, CIMAP1B, LSR, PER2, CDSN, ARL4C, CITED4, PDIA5, SLC26A8, RPL17P50, RAPGEF3, LIMS3, HRCT1, RP11-290L7.5, ABCC3,
MFSD12, NFKBIB, TSPO, SMIM22, ZPR1P1, DDX52, AC008686.1, HOXB7, NHERF2, RP11-217O12.1, EIF1, AC006116.27, SP110, CDK2AP2, FAM149A, RPL12P28, CNKSR1, PHYHIPL, AC005822.1, NECTIN4, IER3, DND1, HM13, SH2D4A, ATP5F1E,
HAP1, TOM1, SKAP1, WFDC6, H2AJ, TMEM154, MTCO1P14, PAX8, EXPH5, NQO1, MTF1, BTNL9, SLC47A2, RHPN2, SPSB2, CASTOR3P, CAPN10, CFDP1, LYPLA2, MMACHC, ELOVL1, ZCCHC2, H2AC19, FOXP1, PPP1R13L

Transcription factor: ATOH8 (atonal bHLH transcription factor 8)
